response to gonadotropin
Rattus norvegicus, Gene Ontology annotations

Any process that results in a change in state or activity of a cell or an organism (in terms of movement, secretion, enzyme production, gene expression, etc.) as a result of a gonadotropin stimulus.

Identifier: GO:0034698
Synonyms: response to gonadotropin stimulus
Parent terms: is a response to hormone
Child terms with annotated genes: response to follicle-stimulating hormone (41); response to luteinizing hormone (14); response to human chorionic gonadotropin (15); cellular response to gonadotropin stimulus (44)
Aspect: biological process
Evidence codes: IEA electronic annotation; IEP expression pattern

Genes annotated directly (22):
- Alas1 (5'-aminolevulinate synthase 1): involved in, IEP PMID:19467246
- Cbr1 (carbonyl reductase 1): involved in, IEP PMID:12444039
- Cbr1l1 (carbonyl reductase 1 like 1): involved in, IEP PMID:12444039
- Cbr1l2 (carbonyl reductase 1 like 2): involved in, IEP PMID:12444039
- Ctsl (cathepsin L): involved in, IEP PMID:14563703
- Cyp11a1 (cytochrome P450, family 11, subfamily a, polypeptide 1): involved in, IEP PMID:19929576
- Cyp17a1 (cytochrome P450, family 17, subfamily a, polypeptide 1): involved in, IEP PMID:17291543
- Egr1 (early growth response 1): involved in, IEP PMID:12554779
- Fdx1 (ferredoxin 1): involved in, IEP PMID:16139340
- Fmr1 (fragile X messenger ribonucleoprotein 1): involved in, IEP PMID:23401597
- Foxm1 (forkhead box M1): involved in, IEP PMID:10919260
- Hmgcs1 (3-hydroxy-3-methylglutaryl-CoA synthase 1): involved in, IEP PMID:15459111
- Hsd3b2 (hydroxy-delta-5-steroid dehydrogenase, 3 beta- and steroid delta-isomerase 2): involved in, IEP PMID:16139340
- Icam1 (intercellular adhesion molecule 1): involved in, IEP PMID:20591976
- Inhbb (inhibin subunit beta B): involved in, IEP PMID:17636211
- Itga3 (integrin subunit alpha 3): involved in, IEP PMID:20189708
- Itgb1 (integrin subunit beta 1): involved in, IEP PMID:20189708
- Lhcgr (luteinizing hormone/choriogonadotropin receptor): involved in, IEA
- Mas1 (MAS1 proto-oncogene, G protein-coupled receptor): involved in, IEP PMID:19703990
- Pcsk5 (proprotein convertase subtilisin/kexin type 5): involved in, IEP PMID:18502031
- Star (steroidogenic acute regulatory protein): involved in, IEP PMID:19929576
- Tox2 (TOX high mobility group box family member 2): involved in, IEP PMID:14764631

Further genes annotated to more specific terms (57):
Akr1c3, Ar, Asns, Bard1, Ccna2, Ccnd2, Cyp19a1, Cyp1b1, Cyp51, Dgat1, Edn1, Ednra, Efna5, Epha3, Epha5, Epha8, Esr2, Foxl2, Fshr, Gata1, Gata4, Gata6, Gclc, Gclm, Ghsr,
Gjb2, Hsd17b3, Hsd3b1, Hsp90aa1, Id2, Inhba, Myc, Notch1, Npr2, Nsmf, Nucb2, Pappa, Pawr, Pax8, Pde4d, Pdgfb, Pgr, Plat, Por, Ppargc1a, Ppp2ca, Rad50, Rnf4, Scp2, Serpine1,
Slc5a5, Srd5a1, Srd5a2, Tf, Tgfbr3, Top1, Wt1
